# rDNA heterochromatin formation

Organism: Candidozyma auris
Source: Gene Ontology annotations
Aspect: biological process
Evidence codes: IEA electronic annotation

The formation of heterochromatin at ribosomal DNA, characterized by the modified histone H3K9me3.

Genes annotated directly (2):
- B9J08_000752: acts upstream of or within, IEA
- B9J08_005059: acts upstream of or within, IEA

Identifier: GO:0000183
Synonyms: rDNA heterochromatin assembly
Parent terms: is a facultative heterochromatin formation; part of nucleolar chromatin organization
